Organism: Homo sapiens
Source: ChEA3, ENCODE ChIP-seq library
Content: genes bound by the factor in one ENCODE ChIP-seq experiment

Putative targets (1822):
ZNF10 MAP4K5 KCTD18 DCAF5 CES3 LMBR1L NUMB SYNGR1 BRD7 FAM66B KCNIP4 UBE2K SF3A3 PKN2 STARD7 HIF1AN MIR4322 SLC37A2 DYNC2I1 MORF4L2 CASK FBXO4 TRAF1 EDAR RSPH1
MTDH SLC27A2 SLC36A1 CC2D1B RNF216 IRAG1-AS1 KIF5B TMCO6 PTPN11 ABCD4 GPR63 NSMCE4A TAF5 EIF3G INTS3 CREG2 S1PR4 GEM COL6A4P1 AHR ATN1 PPIL6 ALG5 EXOSC1 GNAI2
PTPRU PDCL3 SPECC1L MIR3188 CCDC77 NDUFAB1 TYSND1 CAGE1 ZNF707 ZNF140 GDE1 MCM3AP-AS1 TMOD1 PLPP3 MIR2277 FAM66E LPGAT1 CDKN1C SEPTIN11 OTUD3 RPS4X CTNNB1 ADSS2 RFESD RNF216P1
KIAA0319L DOC2B CEP120 SDC1 MTMR9 PSMD1 SLC35A3 SLC25A38 PTPN13 SCRIB DIRAS2 CTCF ACAT1 CYRIB ACTR3B HINT1 NCEH1 HYKK TXLNB NOP10 ZNF554 MTFMT CCT4 ZDHHC13 RIMS1
H1-3 TEX261 ERMN TCIRG1 POLR2L KIF9 ACTR3C TATDN3 JDP2 MOB2 BCRP2 FZD4 YDJC EZR VPS36 CFAP58 ABCA7 SNORD32A NAA38 PCDHB5 PEX5L UBE2R2 ARHGDIA TOX4 ATAD2B
LRIG2 HOOK2 DNAJB14 SLC12A8 TRAF4 FBXO7 ZNF28 EDEM2 RAB15 CHMP6 PINK1 ADAM22 NKIRAS1 NCOA4 HACD1 ZNF555 RPL32 AXIN1 MIR3196 HMGN3 FAM3C CCND2 GADD45B SMAGP FAM131C
HMGN4 STX18-AS1 GCHFR EOMES POLR2A FGF9 BATF2 RHBDD2 ATP9B HM13 GMCL1 SYTL2 ZC2HC1A TCTN1 IFI27L2 KLHDC2 ALKBH5 ANO3 TESK2 NELFB RNF2 CDYL2 ZNF526 SMCP ZNHIT6
HCFC1R1 YME1L1 POU2AF1 INTS9 GUK1 CTPS1 STEAP1 FASTKD5 FNIP2 NUDT4 HTT-AS PLD6 CPSF1 CWF19L2 SIRT4 DYNC1I1 DHX58 ARID1B LXN ITGA10 RGS7BP CHP1 MIR197 RTN3 TAF15
GJA3 MRPL38 GTF3C3 CHD2 SH3BGRL3 ABCE1 THSD1P1 G3BP1 RRS1 EIF2B4 ABCC10 GNB1L PNPLA4 SLC25A51 RSAD1 NLRX1 STYK1 ITPK1 MLLT11 PCNX1 APOBEC3G SYCE3 ICA1L GALNT14 BNIP1
FLRT3 LRRC32 UNC5CL GGA2 B3GALT6 TENT5C TOMM34 LPAR1 TMOD2 IGDCC4 LETMD1 H1-1 CDK17 NSMAF ZNF674 EIF1B TMEM131L SLC25A5-AS1 DBIL5P CAMK2D CCDC6 TTC21B ANK3 IDH3G OCLN
KCNA2 CALR3 UNC13B ARL8B TBX1 HCST ZNF280C FCSK CFL1P1 ME1 TDRD12 DOC2GP CASP7 TOM1L1 ARL4A MMP17 PLEKHA8P1 HAAO TUBB4B KDM3B RBM22 SOCS4 BLTP3A TUBBP5 GOSR1
LRRC20 P4HTM ALCAM KLHL27 ABR TBC1D10B PRR16 ADAM32 ZFP36L1 FADS1 THAP2 RBM38 MED28 ZNF219 TMEM223 CDC42SE1 GBA1 MOB1B SNX10 CPNE4 MYO19 DNAJC11 PPA2 CCDC102B CD38
PRDX6 RBBP8 MIR1181 BCL2L1 PI4KA CRABP2 FAM53B HAUS6 RPS6 CPAP FRMD3 TALDO1 GYG1 SNX19 FOXA3 PAK6 NPL ENO2 TCN2 ZNF616 KIF5A RERG ZBED11 DPP8 GTSE1
PDLIM2 NAPB MYH10 ERO1A TIPARP-AS1 RAB6A PUS7L CDS2 REV3L NDUFAF4 DRC2 B3GALNT1 TSFM RFXAP ACTA2 RHOC DDX51 WDFY2 MAT2B RNF166 RUFY4 FOXD1 THEM5 GOLM1 PTPRM
IER2 RAP1GAP2 TEN1-CDK3 POLR3B PRKCE IFITM2 MAST3 RSBN1L ANXA7 KCNN2 TUBGCP5 TBX21 GLUD2 CLGN RUBCN FGD6 ALDH7A1 XRN2 LY75-CD302 ARF6 RPL26L1 RALGAPA1 BEND3 MYH9 PCBD2
DUSP4 POMT2 ZNF805 TM2D3 IFI35 RNF141 YBEY CLDND1 IFT38 NOM1 JADE3 ENDOD1 TMX4 ASF1A FAM66D PLPP6 KIAA0232 HNRNPK CTR9 SH3BP1 VPS37D DNMT3A HDDC3 TXNRD1 ECHDC2
HS1BP3 ARPC3 LANCL2 CALHM2 PHLDA3 BTBD1 ATG10 PDZD9 GRK4 MAN2C1 NLGN3 RBBP6 TOMM22 MRPS12 UBOX5 CSDE1 PLEKHA8 MREG GMDS NKTR MT1DP MED12L RBPJ CALM1 DUSP11
H4C5 EARS2 KCTD12 DNAJC25 BACH2 RANBP9 R3HCC1 RSRC1 CDC25B ERCC5 PPID PLK3 RINT1 LRIF1 TSSK3 CHAC2 NF2 SYN3 HCK RAD51D COQ10A TSC22D3 HSPA2 MIF4GD OAS3
PSMC3IP PRTFDC1 CHD1L GSTM4 DYNLT2B TMT1B MOGS FAM50B SLC17A9 THUMPD3 PBLD HECTD2 SLC25A48 DDX46 ITGA1 IL15RA C1QL4 NCAPH2 ZBBX MFGE8 PCDHGA2 NR2C1 COMTD1 POLR1F NMUR1
TNFRSF21 YWHAH PCDH15 NIPBL ATP6V0B CA5B DET1 METTL9 PARM1 ELAVL4 GAMT FRA10AC1 SCRN2 RHOT1 HSF2BP FAM171A2 DCAF10 MEST RCC2 LRRTM3 NKRF GPR176 STEAP1B GUSBP2 B2M
RNF103-CHMP3 METTL1 RNU4ATAC PNRC2 ARHGAP20 CLUHP3 ABHD15 IQGAP2 DNM1 HPS1 ABHD1 TWSG1 IFT74 PDS5B ZNRF2 WFDC10A AHI1-DT KY INTS6L CASP3 GATAD1 GRIN2C PPP1CB AGAP2-AS1 TRAPPC4
RHBDD3 RPL11 PXYLP1 CCDC69 UBP1 SOAT1 MICU2 NTS TRPT1 HYCC2 EME2 MRPS34 DENND3 SPOCK1 CYP2U1 RRP1B SLC25A15 GLIS3 KLF8 ROMO1 GPER1 POLR3G PIGW TCL1A UBAC2-AS1
FTO ANKRD46 EPM2A TST RPIA ASB8 GAS2L1 DEF6 LY75 TUBB6 SCAMP1 ERICH6 TUT4 MINDY3 ATP11B ITGB3 TLCD1 INPP5F PEX12 CD247 MED20 PDCD6IP GPHRB CECR3 MKNK2
SLC25A45 FAM66C ARFGEF2 CAPN1 MS4A15 ATP5ME NKIRAS2 FITM2 SELENOV TP53I11 SNX7 FRMD4B UBB IBA57 CREB1 FAM66A POLE2 MTCH2 CCN1 OGFRL1 MANEAL SPAST ATP6V1G2 DFFB YKT6
PCDHGA12 SNCB CNIH1 ACTB SLC38A2 MNMIP1 PCID2 STXBP3 GNPDA2 SFI1 AASDH CDK5RAP1 ZFYVE19 MCIDAS ZNF180 EXD3 H4C11 CDADC1 COMMD6 KLHDC9 APBA3 TMEM184A MED26 SPN SPRYD4
HES6 SF3B5 TMC4 APBB1 MIPEP EMB MIEN1 SMTNL2 SEPTIN2 ATG16L1 EI24 TTC13 MYCBP BAHD1 NR4A3 BRF2 POLR2J3 RAB24 CCDC7 ZNF284 ARHGAP11A NANP EP400 STXBP2 ULK3
TMEM208 NIPAL2 GLTP MALL FMNL2 BRMS1 RPL36 EIF4EBP3 ASCC3 UCHL5 HSBP1L1 TRO SPECC1 BNIP3L MOB3A CREBBP TMEM39A TNFRSF13C ZNF22 EEA1 CUX1 CNOT2 LRIG3 POLR2F ILK
GALNT12 PIGG NEK5 SUZ12P1 GUCY1B1 DEPDC1B MIF MYH7B RPL36A DOP1A ATP1B3 NSUN6 SAMD14 PCM1 CRLF3 ANKRD18DP ATP6V0E2 ARRB2 ATP5MC2 NOL7 NCKAP1 CT45A5 NIT2 C1R ALKBH3
SRRM3 STRA8 SLC16A1 KCNT1 SELPLG CGB1 ZNF234 ACP2 RIC1 TJP2 GPCPD1 OAZ1 ELOVL7 PPAT ADAMTS17 FAM151B EPHB1 NECAP2 TM7SF3 MRPL12 ITGB4 EID2B ECI1 MBLAC2 LHX8
CNNM3 AKAP1 EGLN3 SV2B NEURL2 CTNNA2 AANAT LYN ANKRD36 H3-3A RASGRF2 CEP57L1 TMEM18 CENPBD1P ZNF212 LGMN DTWD1 IFT46 PARP14 POLR2H WNT1 PMPCB RPRD1A TRAM1 DDX52
NABP2 CHD9 TAGLN2 PPP1R7 ERAL1 CERK THAP6 HERPUD2 TMC7 NDUFA3 PPM1J LINC00475 GTPBP10 TTC5 HNRNPA2B1 PRR7 SLC25A6 DENND5A MIR1281 TOR2A RNF220 PIP5K1C NUDT18 CELF1 KCNQ1OT1
CCDC88A PAIP2 ANKS6 H3C1 KDELR1 HSDL2 CPEB3 PARP2 BIRC3 MDN1 PTK2 KHDC4 COL19A1 EEF1A2 ZNF611 MKNK1 BAK1 POLH FAM8A1 FOXK1 SLC14A2 ZC3H13 ABCB9 ZDHHC6 WRAP73
MYL6 FNDC1 RPS15 HOMER3 KCNV1 CRCP MIR22 TWF1 VPS8 GRAMD1C TMSB4X MYO18A ARL2 IL10RA ITPRID2 ARL2BP TPST1 LRRC8C-DT SRSF5 TET2 RHBDD1 DGAT2 WASF2 NGFR NOP2
UCK2 ELL THYN1 FOXN3 DOCK9 CCSER1 PPT1 JAK2 EFHD1 SMNDC1 CCDC83 DVL2 ZC3H7A PRKCQ MIMS1 DPY19L1 PPIP5K1 HNRNPAB SNAI3-AS1 HTR1E HEATR5A GNPDA1 TMEM150A NUP43 ZBTB49
ZNF205-AS1 SLC5A5 KAT2B CYP2R1 WARS2 STAG1 HIBCH EP300 SLC8A3 MIR22HG ADAM17 NDST2 GUSBP4 H4C9 TBC1D14 TPPP3 KLHL23 ATL1 CHEK2 POGK MAU2 MIR4683 WNT9B TSC2 CHCHD1
VPS25 AMFR IRAK2 UGDH ABCD1 PKP4 NFS1 RSU1 ARAP2 NRF1 MCFD2 RPL28 PSD3 TUBE1 NSUN7 BANF1 DMAP1 B4GALT6 JUNB FBLN1 ZNF354B TAFA2 TMED3 SEC23A DNAJC22
SELL TEN1 CLIP1 POLR2J2 TRMT2A FOXN2 FAM86EP MPPED2 STRBP ZNF804A OSGEPL1 ZNF589 SNRPD1 MIR718 DDX47 SSRP1 ZNFX1 AADAT JADE1 PCDHB10 RBM10 HECW2 GALNT10 NT5DC3 GLG1
MAP4K1 FHIP2A PI4K2B ABHD12 CRBN FRG1 WDHD1 MNAT1 H2BC9 ZNF268 MARCHF8 H4C4 CLK2 PARP1 NIP7 VDAC2 PRR14L HSPA4L NTHL1 ANXA2P2 PPP1R37 PDLIM1 GUSBP1 COPE BCAS4
TMC5 PCDHGB7 UTP25 BOLA3-DT RAB11FIP2 BCAR3 RPL7L1 NRTN TOMM20L VPS37A SLC19A1 GYS1 LRRC71 ZNF786 ZKSCAN8 MYL12B SYNE2 CSNK1G2 KRTCAP2 SCO1 AGFG1 BPGM FAM171B KIAA0040 BLOC1S2
DPEP3 HLCS ADD2 UBA6 TMEM37 DENND10 GTF2IRD2 CHN1 RRP1 PRNT DUSP12 MLH3 USPL1 PDS5A NDUFAF3 ARMC7 DPH6 ZNF425 ANKRD6 ANKFY1 DLGAP1 GRIK4 AKAP5 NXF1 USP42
ENPP4 RAPGEF3 CD1D CT45A1 USP20 ZNF696 CR2 MRPS16 PIR LCN8 FGF8 EMC9 CTU2 CDC73 SARAF MEAF6 SUPT4H1 AQR PRPF18 RGS9 ENTPD7 ZSCAN23 SLC25A4 PDCD11 PHC3
ZNF814 RSPH3 PPP6C TEX22 KLHL8 EXOSC7 MIR4697 RMDN1 DDOST SCX AMIGO3 AKAP7 NEK7 TRIP4 CTSC ATP8A1 IRF9 ENDOG TTC14 CCL22 CCDC13 N4BP1 ERO1B CLU CDCA7
USP51 OAF RP9P RDX CEP350 CARMIL2 WDR18 ZNF649 PAK1 TBC1D9B BOLA3 KCTD7 LRRC36 SLTM IDO1 FCHSD2 MTFR2 TIAM1 KIAA1191 TRAPPC2B TUBA8 RPL39L NCKAP1L SYPL1 MAPT
SIRT1 TK1 MRPL53 PIK3IP1 CMTR2 MED13 B4GALT2 SAAL1 SRSF3 DHRS7 FADS2 GPATCH2 ZNF114 ADGRL1 FAM78B SLC35B1 ERI1 CHDH EAF2 NAE1 HMSD BCR H2AC19 MDM2 IL17D
RGS5 PIGC CADM1 PRICKLE2 TMED1 LRRC25 CCZ1 MRPL58 IGBP1 EPN2 SLC25A37 COBLL1 CD300A CNOT7 ZNF785 DEF8 PINX1 TOMM6 ERICH1 C8G ZFP3 MED17 MLF2 SULF2 RAD1
NEAT1 JRK ABHD17B GPBP1 ADGRG6 NOCT MIR100HG PMEPA1 PAX5 TRIM52 CCND1 PRAME DUSP2 PPIH ZNF485 CREB3L4 ZNF697 XAF1 RNF138P1 PSIP1 FSCN1 ERMP1 POPDC1 MRPS2 MDP1
OCRL SLC35D3 PTGER1 NISCH PPP3CA ZNF781 ANKRD20A11P TNFAIP3 JPX PRDM4 SLC16A9 TPD52 TUBA4A RELT ALKBH2 LINC00240 GUCY1B2 LRRC59 USP2 RRP8 TCP11L1 H1-4 ABCB7 ZDHHC7 FRY
MIR130A RWDD4 AAAS FBXO43 TMEM106C RGPD8 COCH ANKIB1 THAP3 NRBF2 DCLRE1B FAM13B GPRC5B ABCA17P TOB2 DCTN1 H3P6 MRPL40 LIX1 KLHL5 GSTP1 POLG WNK1 TICAM1 MICAL3
GTF2IRD2B EIF3C NSMCE1 DDIT4 BET1L MAN1A1 ZNF326 NDC1 GLOD4 ZNF282 SPTB IFFO1 CITED2 PMS1 NUDT4B ZRANB2 ZNF638 NUDT16L1 FYN TMEM179B CT45A6 CCBE1 RMDN3 KATNA1 MCOLN3
SND1 ZNF197 C2CD4A SEC24D N4BP2L2 RABGGTA ST8SIA6 MAP3K15 NDUFB11 IRF4 WDR38 ARHGAP4 COG6 PPARGC1B TMBIM1 CLMN NAA20 CBLN2 LEO1 MIS18BP1 N4BP2 SOCS5 MAN2A1 ALX4 AHCY
TMEM242 WDR41 AREG DPH1 USP25 NEK1 NFKBIA VPS72 RARS1 PPIF TRAPPC5 CT62 MED19 SERPINB9 H2AC11 CLOCK ITGA6 CLK4 HNRNPUL1 NETO2 PITPNA ABLIM3 H4C16 PTTG1 NECAB3
ANAPC10 SNHG11 FIBP HCG25 CDK6 NAA60 UBE2Z MRPL23 ANO6 TNR SREK1IP1 H3C8 FASN KLHDC7B WIPF2 LRRK2 CALCOCO2 OMA1 MMAA UBAP2 DYNLT2 TRPS1 FAM53A SCAF8 SYK
CLIP3 UBL7 DHRS11 RDH11 BTG2 TPTE2P1 JMY PSMG1 PMAIP1 BBS10 API5 CDCA8 ACY1 ZNF607 ERCC4 CHGB DIAPH2 MFHAS1 MTMR6 COTL1 NEURL3 KAT6A EHD2 SLC35B2 PCGF6
COQ10B ZSCAN12 IER3IP1 DDX6 SHCBP1 FNTB FAM124A DOK3 GALNT4 PFKFB3 HARS1 NUDT17 ZNF691 MIR301B ITGAV PIGL NFKBIL1 NFU1 METTL2A TTYH2 CHMP5 MMP10 EIF1AD TMOD3 LUZP1
RNF146 CDK5R1 PLCG2 TAF1C GCH1 KITLG PALM3 BMP2K HSD17B6 TIMP2 TMEM67 GAPVD1 TSPAN6 UBAC1 SRR GJC3 ZNF511 ZNF767P TMEM11 NSUN5P2 MAP3K20 QRFP LY9 SCARNA2 RIDA
IRAK4 GPR160 RASGRP1 CBS TBPL2 DENND10P1 KCTD17 RCHY1 DYNLL1 MVB12A GEMIN7 RAPH1 GAB1 CEBPA SNORD124 GOT2 PDSS2 DCTN4 AHI1 H4C2 KAT5 SLC35G2 FLOT2 SLC9A5 CDKN2B
VGLL2 NHEJ1 RETREG2 MDFIC YBX3 H3C3 DERA OSBPL6 PLCXD2 GGNBP1 ACAD10 SFPQ TM7SF2 TRPC2 TLR2 SPINK2 CLDN1 WDR75 WIF1 MAPK1IP1L DNAAF1 KCNC1 IL6ST HPDL FTSJ3
NCOA3 GLUD1 TBC1D19 RBM48 ZNF789 PRKAG2 LPAR2 FGFBP2 RIT1 IFNL3 SGSM3 SNHG7 DACT1 FABP5 RAI14 FBXL5 ELMOD1 SYNGR4 CGB2 MICALL1 SLC25A36 FXR1 CDKN2B-AS1 TRAF3IP2-AS1 VPS4A
ZNF468 MBD2 IKBIP FUS SLC44A3 CD47 FAM161B CHCHD5 GGT7 ANKRD10 PRSS50 SGCE ZDHHC2 LPIN1 ZNF600 KLHL3 GPN3 TMEM255B CARS2 PDRG1 EFHD2 CD80 POLDIP3 GDPD1 SNRNP40
TLR10 POLR2J TTLL4 GFM1 KAT2A TFAP4 ATOX1 PCDHB13 NUDT22 ZNF398 FIGNL1 MIR4515 FAM43A ZBTB33 TTC39A PELI2 AKAP17A OVCA2 SCO2 FTL SAE1 APBB1IP ATP5IF1 DNAJC25-GNG10 GFM2
SLC48A1 MARVELD3 STAM2 TBC1D2B NDUFS3 DNM1P46 MIR3939 SFR1 UFL1 CLYBL NCOA5 TPGS2 CSTF3 LRRC8A COPS9 TUBA1A ZPBP EEIG2 ZNF580 FOXO1 TMEM205 NDUFB7 CENPV SMARCD1 COIL
CROCC AFTPH NUFIP2 RNF6 NMU MIR31HG SRGAP3 EIF4E2 RBM47 CYB561D1 TMEM51 TIFA OR2L13 ARIH1 NFE2L2 PTPN1 SLC16A14 ENOX1 ZNF701 ABHD8 ZC3H10 METTL2B UBE3D B4GALNT1 RBM7
BTC MRM3 DTD1 ARL2-SNX15 FAM199X CSPP1 CETN4P MUCL1 ZNF862 NDUFA7 HACL1 MYO1G KLHL18 RHOT2 ALG13 TSEN15 CTNND2 OSBPL3 ACKR3 CDC123 SBDS CLINT1 PRPF40B FBXO46 IRF1
HAUS5 BECN1 BPIFA2 RERE MOXD1 MOB3B MYO9A POFUT1 NPY2R HSPH1 HOMER1 PRDM1 KBTBD4 SRSF4 BCAT2 POLR2C NEDD4 MRPL1 RFT1 SNAPIN RIF1 TCHP ZNF491 NR2F1-AS1 TAB1
EIF2D MFAP3L NFKBIB STOML2 SVIP OTUD4 H4C13 INO80D PES1 CASP10 COX8C EPDR1 GADD45G MUS81 ABCD2 KCTD19 RNU11 RPS20 FAM225A MAST1 MAP2 TICAM2 SOCS2 UQCRH UQCC1
TAMM41 FBXL8 ULK2 RAD21-AS1 GPSM2 STIP1 HIC1 CD70 RCOR1 NBN POLE3 CCDC117 PKD2L2 QDPR CHAC1 GABPB2 ALOXE3 NPR1 NDST3 AAMP FAM201A RPL3 TRIB1 COXFA4L2 JMJD1C
AP4E1 SETDB1 ZNF14 REXO2 USP45 NDUFV1 CD82 PIN1 ZC3H7B LDB1 ZNF547 CCDC149 SFRP4 PRSS35 SCAP SP4 ANKRD31 SH3RF1 CAD SLC2A5 CYP7B1 TCTN3 TRPC4AP ITPR1 RCBTB2
CREBZF UBAC2 EML5 SNU13 TIMCC LMF2 ERN1 ARG2 ISM1 ZCCHC9 ACAP1 ELMO1 EPRS1 STX17 ZNF266 INPP5D HPD GPR101 PTMA OXSM QKI CCZ1B IGFBPL1 CATSPERD CAB39
PDK2 LRRC15 ZNF783 GSTZ1 NDUFB10 CAB39L ZNF497 PPM1K PRDX3 GNAS-AS1 ALG10 MYO3A COG8 ZSWIM7 ACTL8 NPM2 MTHFD1L GSTM1 ZC3H14 NOXA1 PARL KIF18B CBR4 ANTKMT MKKS
RPL36A-HNRNPH2 EXOG ELAC1 CATSPER4 WASHC4 FCHO2 TIPRL FAM133B PTPRK NOC4L RPP40 SLC30A1 BYSL SPPL3 RWDD3 MDC1 PCDHB8 VRK2 TPD52L1 SERINC3 PEG10 VAMP1 PLXNC1 RBM34 PLEKHA3
FBXO34 ZNF148 PODNL1 HPS6 ZNF593 DRG1 ST8SIA4 HEBP2 SLC2A11 C1S PDK3 ALG6 LRWD1 AARS2 CTDP1 LCAT YARS2 PCDHGA11 F5 NGLY1 ADAMTSL5 DENND6B IQCB1 PTPRE TSEN54
ZNF341 NCKIPSD NBEA CIPC ARF4 SYP SLC19A2 WWP1 FZD3 ACSL1 ACCS MIR4741 RAB14 SOS1 SSBP1 ADAP1 ATL2 PTP4A2 PPME1 TMOD4 AFF1 FUT4 ZNF746 RSF1 STX8
PAN3-AS1 NPPC REEP5 LYAR KL CALB2 PRDX4 NLE1 WNT10A ACBD6 VCF1 TTC33 STOML1 KIFC3 GARRE1 HERC5 CIB2 IL6R APOL1 PRDX5 HMOX1 FKBP11

Experiment (factor, cell type, genome): CTCF GM19238 HG19
